Organism: Canis lupus familiaris
Source: Gene Ontology annotations
Aspect: biological process
Evidence codes: IEA electronic annotation

Genes annotated directly: involved in, IEA (4):
APC, CDKN2D, GPR15LG, PTEN

Further genes annotated to more specific terms (22):
- ZNF655 (zinc finger protein 655)
- DLG1 (discs large MAGUK scaffold protein 1)
- RFWD3 (ring finger and WD repeat domain 3)
- RBL1 (RB transcriptional corepressor like 1)
- PITPNM1 (phosphatidylinositol transfer protein membrane associated 1)
- CDKN2B (cyclin dependent kinase inhibitor 2B)
- FAM107A (family with sequence similarity 107 member A)
- RB1 (RB transcriptional corepressor 1)
- INHBA (inhibin subunit beta A)
- PLK3 (polo like kinase 3)
- ACVR1 (activin A receptor type 1)
- KANK2 (KN motif and ankyrin repeat domains 2)
- CCND1 (cyclin D1)
- CDKN1C (cyclin dependent kinase inhibitor 1C)
- E2F7 (E2F transcription factor 7)
- A0A8I3Q402
- DACT1 (dishevelled binding antagonist of beta catenin 1)
- PRKDC (protein kinase, DNA-activated, catalytic subunit)
- CDKN1B (cyclin dependent kinase inhibitor 1B)
- SDE2 (SDE2 telomere maintenance homolog)
- RBL2 (RB transcriptional corepressor like 2)
- DCUN1D3 (defective in cullin neddylation 1 domain containing 3)

GO term: negative regulation of cell cycle G1/S phase transition
Any signaling pathway that decreases or inhibits the activity of a cell cycle cyclin-dependent protein kinase to modulate the switch from G1 phase to S phase of the cell cycle.
Identifier: GO:1902807
Synonyms: down regulation of cell cycle G1/S phase transition; down-regulation of cell cycle G1/S phase transition; downregulation of cell cycle G1/S phase transition
Parent terms: is a negative regulation of cell cycle phase transition; is a regulation of cell cycle G1/S phase transition
Regulates: negatively regulates cell cycle G1/S phase transition
Child terms with annotated genes: negative regulation of G1/S transition of mitotic cell cycle (25)
